# Actinomycosis

Organism: Homo sapiens
Source: Enrichr library Rare Diseases AutoRIF ARCHS4 Predictions
Set type: genes associated with a disease
Resource: https://amp.pharm.mssm.edu/geneshot/

Genes (200):
CCRL2 MVP ICAM1 FURIN ISY1-RAB43 TOM1 ADA2 OSCAR PPM1M MSC ARHGEF2 PLEKHM2 RELB CAPZB NCF2 TAP1 MMP19 GNAI2 TYROBP HLA-DRB1 CTSH BCL3 SPI1 PIM3 IER3
FCER1G PLEKHO2 RAB35 GRN PARP10 CTSS C1QC LYN ELL METRNL GAK KCNQ1 LAPTM5 LGMN ANXA11 RAPGEF1 NCKAP1L LILRB1 CMKLR1 FCGR2B RAB20 IL10RA CEBPB CXCL16 SECTM1
TNFRSF14 CD40 UNC93B1 VSIG4 TNFAIP2 IFNGR2 TYMP TNFRSF1B SLC15A3 CSF1R ABCD1 OGFR MYO1G GPR84 C1QA HCK SLAMF7 ACP5 WDR81 ITGAX TEP1 PLEKHO1 HELZ2 STAT5A PFKFB3
VAV1 SLC43A2 SRC TGFB1 GRINA RHOG SLC7A7 FOLR2 DHX58 C3AR1 RAB7B SLC2A6 ELF4 EFHD2 NR1H3 IFI30 RNASE1 MMP9 IRAK2 PIK3AP1 MYO9B SLCO2B1 C5AR1 IL1RN LAP3
PPP1R18 CREG1 TMEM127 CTSD AMPD3 MAPKAPK2 STAT6 ARHGAP31 RNF19B GM2A SLC43A3 EHD1 HLA-A IRF5 CTSZ IL4R ZC3H12A HEXB TRAF1 EHBP1L1 ACP2 CD4 PRKCD LILRB4 CYTH1
LITAF LACTB STAB1 LAMP1 ADORA2A CH507-9B2.1 CHMP4B MAN2B1 SIGLEC1 TMBIM1 NPC2 FLVCR2 SPHK1 NFKB2 CD163 PIK3R5 CYTH4 ACSL1 CTSB LGALS9 TBC1D2B TICAM1 CD68 MOB3C PTPN1
STX11 VASP NPL CTSL DRAM1 SLC8B1 FCGRT HCLS1 SH3BP1 RPS6KA1 EMILIN2 TNIP1 TLR2 CAPG STXBP2 CD274 TCIRG1 PILRA ADPRH FERMT3 SQOR CYBB LILRB5 THEMIS2 NFKB1
CYBA TRIM25 LILRB3 SIRPA CD14 PSAP GRAMD1A CCR1 SIGLEC9 NFKBIE AP5B1 SBNO2 CCR5 PLAUR MGAT1 ARAP1 NINJ1 LILRB2 GAA GBP2 STK40 PARP12 CYP27A1 NUCB1 FTL
